# positive regulation of phagocytosis

Organism: Rattus norvegicus
Source: Gene Ontology annotations
Aspect: biological process
Evidence codes: IBA biological aspect of ancestor; IDA direct assay; IEA electronic annotation; IMP mutant phenotype; ISO sequence orthology; ISS sequence or structural similarity

Any process that activates or increases the frequency, rate or extent of phagocytosis.

Genes annotated directly (24):
- Dnm2 (dynamin 2): involved in, IMP PMID:12802072
- Sftpa1 (surfactant protein A1): involved in, IDA PMID:15187139
- Cd36 (CD36 molecule): involved in, IMP PMID:23238794
- Gata2 (GATA binding protein 2): involved in, IDA PMID:12933836
- Ager (advanced glycosylation end product-specific receptor): involved in, IMP PMID:29753380
- Tlr2 (toll-like receptor 2): involved in, IMP PMID:36281822
- Hspa8 (heat shock protein family A (Hsp70) member 8): involved in, IMP PMID:9886410
- Ptk2 (protein tyrosine kinase 2): involved in, IMP PMID:12912913
- Pros1 (protein S): involved in, IDA PMID:15949798
- Rap1a (RAP1A, member of RAS oncogene family): involved in, IMP PMID:18832707
- Btk (Bruton tyrosine kinase): involved in, IMP PMID:28352114
- Igh-6 (immunoglobulin heavy chain 6): involved in, IEA
- Igg-2a (gamma-2a immunoglobulin heavy chain): involved in, IEA
- Sftpd (surfactant protein D): involved in, IDA PMID:15591410; IBA
- Clec7a (C-type lectin domain containing 7A): acts upstream of or within, ISO | involved in, ISO
- Cd47 (Cd47 molecule): acts upstream of or within, ISO | involved in, IMP PMID:23238794; IEA; IBA
- Gas6 (growth arrest specific 6): involved in, ISS; IEA; ISO
- Mertk (MER proto-oncogene, tyrosine kinase): involved in, IDA PMID:11592982; IEA; ISO
- LOC134486712 (platelet glycoprotein 4-like): involved in, IMP PMID:23238794
- Rapgef1 (Rap guanine nucleotide exchange factor 1): involved in, IMP PMID:18832707
- LOC100909977 (leukocyte surface antigen CD47-like): involved in, IEA; IBA
- Cd36l1 (CD36 molecule like 1): involved in, IMP PMID:23238794
- Lrp1 (LDL receptor related protein 1): involved in, IMP PMID:19299462
- Myh9 (myosin, heavy chain 9): involved in, IMP PMID:19117932

Genes annotated directly: involved in, ISS; ISO (9):
- Abca7 (ATP binding cassette subfamily A member 7)
- Ahsg (alpha-2-HS-glycoprotein)
- Apoa1 (apolipoprotein A1)
- Apoa2 (apolipoprotein A2)
- Il15 (interleukin 15)
- Il2rb (interleukin 2 receptor subunit beta)
- Lyar (Ly1 antibody reactive)
- Pla2g5 (phospholipase A2, group V)
- Tub (TUB bipartite transcription factor)

Genes annotated directly: involved in, IEA; ISO (11):
Calr, Camk1d, Cyba, Dock2, Il15ra, Lman2, Pycard, Sod1, Stat3, Trem2, Tulp1

Genes annotated directly: involved in, ISO (9):
- Arap1 (ArfGAP with RhoGAP domain, ankyrin repeat and PH domain 1)
- Fpr2 (formyl peptide receptor 2)
- Ifng (interferon gamma)
- Il2rg (interleukin 2 receptor subunit gamma)
- Itgb2 (integrin subunit beta 2)
- Prkaca (protein kinase cAMP-activated catalytic subunit alpha)
- Ptprc (protein tyrosine phosphatase, receptor type, C)
- Ptprj (protein tyrosine phosphatase, receptor type, J)
- Rab27a (RAB27A, member RAS oncogene family)

Genes annotated directly: acts upstream of or within, ISO (14):
- Abr (ABR activator of RhoGEF and GTPase)
- Bcr (BCR activator of RhoGEF and GTPase)
- C3 (complement C3)
- Clec4m (C-type lectin domain family 4 member M)
- Fcer1g (Fc epsilon receptor Ig)
- Fcgr2a (Fc gamma receptor 2A)
- LOC134481532 (low affinity immunoglobulin gamma Fc region receptor III)
- Mex3b (mex-3 RNA binding family member B)
- Mfge8 (milk fat globule EGF and factor V/VIII domain containing)
- Mir183 (microRNA 183)
- Nod2 (nucleotide-binding oligomerization domain containing 2)
- Ptx3 (pentraxin 3)
- Rap1gap (Rap1 GTPase-activating protein)
- Slc11a1 (solute carrier family 11 member 1)

Genes annotated directly: acts upstream of or within, ISO | involved in, IBA (5):
Mbl2, Mbl1, Sirpa, Fcgr2b, Fcgr1a

Further genes annotated to more specific terms (23):
Ano6, Appl2, C2, C4a, C4b, Ccl2, Cd300lf, Cd5l, Cfb, Colec10, Colec11, F2rl1, Fcnb, Itga2, Lbp, Masp1, Masp2, Myo18a, Nckap1l, Plcg2, Pparg, Rab31, Stap1

Identifier: GO:0050766
Synonyms: up regulation of phagocytosis; up-regulation of phagocytosis; upregulation of phagocytosis
Parent terms: is a positive regulation of endocytosis; is a regulation of phagocytosis
Regulates: positively regulates phagocytosis
Child terms with annotated genes: positive regulation of phagocytosis, engulfment (20); positive regulation of opsonization (9); positive regulation of Fc-gamma receptor signaling pathway involved in phagocytosis (1); positive regulation of apoptotic cell clearance (9)
